regulation of cardiac muscle cell proliferation (GO:0060043)
Homo sapiens, miEAA, GO Annotations mature

microRNAs (1):
hsa-miR-199a-5p
